Organism: Bos taurus
Source: Gene Ontology annotations
Aspect: molecular function
Evidence codes: IBA biological aspect of ancestor; IEA electronic annotation; ISS sequence or structural similarity

Genes annotated directly (5):
- WNK4 (WNK lysine deficient protein kinase 4): enables, IEA
- TMC7: enables, IEA
- LYNX1 (Ly6/neurotoxin 1): enables, IEA
- LAMP1 (lysosomal associated membrane protein 1): enables, IEA; ISS
- STOML3 (stomatin like 3): enables, IBA

Further genes annotated to more specific terms (18):
P00974, PHPT1, TNNI3, COMMD1, SLC30A1, PACSIN3, SCN1B, CFTR, NEDD4L, MCUB, CALM2, LOC783879, SCN3B, NEDD4, FKBP1A, CSN2, A0AAA9S9T4, FKBP1B

GO term: ion channel inhibitor activity
Binds to and stops, prevents, or reduces the activity of an ion channel.
Identifier: GO:0008200
Parent terms: is a channel inhibitor activity; is a ion channel regulator activity
Child terms with annotated genes: calcium channel inhibitor activity (10); chloride channel inhibitor activity (1); potassium channel inhibitor activity (4); sodium channel inhibitor activity (5)
